Organism: Homo sapiens
Source: ChEA3 tissue library, prostate
Content: genes co-expressed with the factor in samples of this tissue

Co-expressed genes (300):
ELK3, FRMD6, FGD6, NHS, CD44, MET, TPM4, PHLDA1, GLIPR1, BMAL2, PHLDB2, RBMS1, OTUD4, STK17A, ACSL4, FMNL2, CHST11, PTPN12, SMAD3, CLCF1, WWC2, PPP4R1, DST, TEAD1, ARHGAP21,
DSE, RBMS2, ARSJ, SERPINB8, SERTAD2, ANXA2, IER3, MAP4K5, PARD3, MYO1B, ITGA2, EXT1, HBEGF, ARHGEF28, PTPN14, CAPN2, CCDC82, ITGA6, SSH1, TIAM1, TFCP2, ANKLE2, SH3RF2, SPRED2, UBASH3B,
CD59, CDCP1, CLIP4, ZC3H12C, SPAG9, INHBA, TRIO, CREB5, PTPRE, LAMB3, NUMB, ETS2, SLC15A4, MYOF, HAS2, SPRY2, SWAP70, TIPARP, SMCO2, CLDN1, LUZP1, STK24, FHL2, LIMA1, SPRED1,
KLF10, PITPNC1, RUNX1, PDE8A, CRIM1, WWTR1, TFPI2, ZSWIM6, TNFAIP3, RASAL2, SIK3, TGFBR2, HRH1, ERAP1, IFNE, PPTC7, CD55, GPAT3, TRAF1, DOCK9, FGF2, FNDC3B, LPAR1, LAMC2, MSN,
NAV2, ANXA3, SOX7, SCAF4, KIRREL1, KLF5, AMPD3, WAPL, SLC20A2, EXOC6B, TNC, SCRN1, SLK, DUSP6, KIAA1549L, PLAGL1, CAB39, DOCK5, SYNJ2, B3GNT5, SRGAP1, NPAS2, SOWAHC, NRG1, PTPRK,
MACC1, ITGB1P1, PPARD, PLCXD2, KDSR, ANO6, GADD45A, RNF217, SERPINB1, NIPAL4, DUSP5, DRAM1, CCN1, FERMT1, HAS3, IL23A, NFE2L2, KCTD10, KLF7, AGFG1, PAK1, ETV6, VEZF1, SAMD4A, CHST15,
IL18, ENTPD7, MEAK7, RAP1B, BRWD3, TGIF1, MALL, SNAI2, AC013444.1, CLMP, C3orf52, IL13RA2, TPBG, PALM2AKAP2, RP11-530N7.2, ANXA1, PSTPIP2, ITGA3, IL4R, ZNF655, MAPK6P3, UGCG, LYST, N4BP1, PRDM1,
PLAUR, PLS3, DCBLD2, TNFRSF21, CCSER2, CDIN1, C6orf141, PPP1R18, SDR42E1, FLRT3, RCAN1, ELF4, ZNF185, DIS3, KLHL5, TGFA, RUNX2, BCAR3, ATP10D, GPATCH8, ERO1A, IRAK2, ITGB8, MPZL2, GPRC5A,
ECHDC1, OSBPL3, PATL1, CDK6, RBFOX2, SNX9, RP11-385D13.1, ZFC3H1, AC013461.1, RPL36AP33, EID3, MMP10, SACK1B, ANXA5, ETV5, RP3-389A20.5, COTL1, CYLD, SLC14A1, LMO7, IFNA1, ROCK2, KLK10, HERC4, NAV3,
POGLUT3, EGFR, AFAP1, PIK3CA, L3MBTL4, LPXN, NR3C1, CEACAM1, SGPP2, DAPP1, EPS8, TSC22D2, CNN3, CMTM3, RPL7P25, CCDC68, TNIP1, SPTBN1, PLEKHA2, SP140L, FERMT2, DUSP7, IQGAP1, GAREM1, DNAJB6,
KLF12, ATP2B4, MAML2, VEGFC, ACTN1, ICAM1, ARAP2, DSC3, RPS2P44, IFNA20P, HMGA2, EPB41L2, EDN1, RASA2, USP31, NTN4, CASP4, PGS1, PPP4R4, GALNT5, OSMR, CCNJ, S100A10, NIPBL, MMP3,
AIFM2, ITGB1, CD40, SLC36A4, NCEH1, CCNYL1, SLMAP, CSNK2A2, ITPRIP, BACH2, SAV1, ACOT9, RAD51AP2, MTSS1, KBTBD2, NCOA3, SERPINB2, SMURF2, NUAK1, EPHA2, EHD4, FOXO1, DGKA, ASAP1, PLIN2

Transcription factor: ETS1 (ETS proto-oncogene 1, transcription factor)
